# Aorta

Organism: Rattus norvegicus
Source: miEAA, Published expressed tissue mature

microRNAs (273):
rno-miR-337-3p, rno-miR-1224, rno-miR-30c-5p, rno-miR-672-5p, rno-miR-3584-5p, rno-let-7a-1-3p, rno-miR-337-5p, rno-miR-340-5p, rno-miR-196a-5p, rno-miR-29c-5p, rno-miR-382-5p, rno-miR-345-5p, rno-miR-10a-3p, rno-miR-3564, rno-miR-31a-5p, rno-miR-92a-3p, rno-miR-421-3p, rno-miR-347, rno-miR-466b-2-3p, rno-miR-466b-5p, rno-miR-145-5p, rno-miR-150-5p, rno-miR-202-3p, rno-miR-26b-3p, rno-miR-191a-3p,
rno-miR-369-3p, rno-miR-107-3p, rno-miR-185-5p, rno-miR-7a-5p, rno-miR-505-5p, rno-miR-204-5p, rno-miR-20a-5p, rno-miR-361-5p, rno-miR-449a-5p, rno-miR-374-5p, rno-miR-99a-3p, rno-miR-30a-5p, rno-miR-327, rno-miR-362-3p, rno-miR-154-5p, rno-miR-542-5p, rno-miR-409a-3p, rno-miR-181c-5p, rno-miR-188-5p, rno-miR-125b-5p, rno-miR-106b-5p, rno-miR-128-3p, rno-miR-136-3p, rno-miR-30c-2-3p, rno-miR-23a-3p,
rno-miR-3562, rno-miR-98-5p, rno-miR-181a-5p, rno-miR-125a-3p, rno-miR-29a-3p, rno-miR-34a-5p, rno-miR-298-5p, rno-miR-100-5p, rno-miR-483-3p, rno-miR-483-5p, rno-miR-361-3p, rno-miR-144-5p, rno-miR-582-5p, rno-miR-19b-3p, rno-miR-26b-5p, rno-miR-101a-3p, rno-miR-484, rno-miR-139-3p, rno-miR-3085, rno-miR-3547, rno-let-7b, rno-miR-16-5p, rno-miR-338-3p, rno-miR-582-3p, rno-miR-702-3p,
rno-miR-218a-5p, rno-miR-450a-5p, rno-miR-494-3p, rno-miR-674-3p, rno-miR-214-3p, rno-miR-1949, rno-miR-326-3p, rno-miR-140-3p, rno-miR-134-5p, rno-miR-328a-5p, rno-miR-30b-3p, rno-miR-872-5p, rno-miR-29c-3p, rno-miR-27a-3p, rno-miR-381-3p, rno-miR-3573-3p, rno-miR-3593-3p, rno-miR-93-5p, rno-miR-25-3p, rno-miR-497-5p, rno-miR-181d-5p, rno-miR-150-3p, rno-miR-146b-5p, rno-miR-136-5p, rno-miR-19a-3p,
rno-miR-20b-5p, rno-miR-532-5p, rno-miR-324-5p, rno-miR-99b-3p, rno-miR-320-3p, rno-miR-101b-3p, rno-miR-30e-3p, rno-miR-667-3p, rno-miR-678, rno-miR-7a-1-3p, rno-miR-222-3p, rno-miR-196c-5p, rno-miR-133a-3p, rno-miR-495, rno-miR-378a-3p, rno-miR-301a-3p, rno-let-7c-1-3p, rno-miR-143-5p, rno-miR-224-5p, rno-miR-221-3p, rno-miR-1249, rno-let-7i, rno-miR-29a-5p, rno-miR-193a-3p, rno-miR-487b-3p,
rno-miR-411-3p, rno-miR-200a-3p, rno-miR-31a-3p, rno-miR-30c-1-3p, rno-miR-1-3p, rno-miR-199a-5p, rno-miR-455-5p, rno-miR-652-5p, rno-miR-300-5p, rno-miR-21-5p, rno-miR-503-5p, rno-miR-205, rno-miR-370-3p, rno-miR-190a-3p, rno-miR-3588, rno-miR-211-5p, rno-miR-3558-3p, rno-miR-129-2-3p, rno-miR-195-5p, rno-miR-135a-5p, rno-miR-296-5p, rno-miR-27b-3p, rno-miR-10b-5p, rno-miR-181b-5p, rno-miR-126a-3p,
rno-miR-22-3p, rno-miR-379-5p, rno-miR-505-3p, rno-miR-133b-3p, rno-miR-15b-3p, rno-miR-340-3p, rno-miR-145-3p, rno-miR-330-3p, rno-miR-142-5p, rno-miR-324-3p, rno-miR-186-5p, rno-miR-500-3p, rno-miR-200b-3p, rno-miR-466b-3p, rno-miR-352, rno-miR-148b-3p, rno-miR-376c-3p, rno-miR-190a-5p, rno-let-7e, rno-miR-322-5p, rno-miR-125a-5p, rno-miR-1188-3p, rno-miR-193a-5p, rno-miR-140-5p, rno-miR-103-3p,
rno-miR-341, rno-miR-146a-5p, rno-miR-455-3p, rno-miR-192-5p, rno-miR-99b-5p, rno-miR-219a-5p, rno-miR-126a-5p, rno-miR-451-5p, rno-miR-3557-3p, rno-miR-10b-3p, rno-miR-322-3p, rno-miR-211-3p, rno-miR-369-5p, rno-let-7c-5p, rno-miR-130a-3p, rno-miR-127-3p, rno-miR-652-3p, rno-miR-99a-5p, rno-miR-299a-5p, rno-miR-3549, rno-let-7a-5p, rno-miR-24-3p, rno-miR-3546, rno-miR-3544, rno-miR-598-3p,
rno-miR-30d-5p, rno-miR-223-3p, rno-miR-329-3p, rno-let-7f-5p, rno-miR-434-3p, rno-miR-376a-3p, rno-miR-365-3p, rno-miR-335, rno-miR-203a-3p, rno-miR-874-3p, rno-miR-22-5p, rno-let-7b-3p, rno-miR-29b-3p, rno-miR-770-3p, rno-miR-143-3p, rno-miR-2985, rno-miR-10a-5p, rno-miR-181a-1-3p, rno-miR-331-3p, rno-miR-423-5p, rno-miR-345-3p, rno-miR-1-5p, rno-miR-664-3p, rno-miR-92b-3p, rno-miR-7b,
rno-miR-499-5p, rno-miR-3559-5p, rno-miR-199a-3p, rno-miR-28-5p, rno-miR-411-5p, rno-miR-151-5p, rno-miR-194-5p, rno-miR-129-1-3p, rno-miR-152-3p, rno-miR-290, rno-miR-30a-3p, rno-miR-196b-5p, rno-miR-24-2-5p, rno-miR-342-3p, rno-miR-877, rno-miR-30e-5p, rno-miR-539-5p, rno-miR-221-5p, rno-miR-376b-5p, rno-miR-133a-5p, rno-miR-511-3p, rno-miR-34c-5p, rno-miR-532-3p, rno-miR-541-5p, rno-miR-122-5p,
rno-miR-142-3p, rno-miR-34b-5p, rno-miR-542-3p, rno-miR-300-3p, rno-let-7d, rno-miR-378a-5p, rno-miR-33-5p, rno-miR-17-5p, rno-miR-210-3p, rno-miR-200c-3p, rno-miR-23b-3p, rno-miR-331-5p, rno-miR-433-5p, rno-miR-328a-3p, rno-miR-9a-5p, rno-miR-425-5p, rno-let-7d-3p, rno-miR-30b-5p, rno-miR-410-3p, rno-miR-135b-5p, rno-miR-26a-5p, rno-miR-151-3p, rno-miR-15b-5p
